Organism: Homo sapiens
Source: Harmonizome dataset PhosphoSitePlus Substrates of Kinases
Set type: kinase
Association: substrate-kinase associations from low-throughput or high-throughput phosphoproteomics data
Measurement: association by data aggregation

Genes (17):
- ACACA (acetyl-CoA carboxylase alpha)
- BAIAP2 (BAR/IMD domain containing adaptor protein 2)
- CDC27 (cell division cycle 27)
- EEF2K (eukaryotic elongation factor 2 kinase)
- FOXO3 (forkhead box O3)
- HAS2 (hyaluronan synthase 2)
- HDAC5 (histone deacetylase 5)
- IKBKB (inhibitor of nuclear factor kappa B kinase subunit beta)
- PAK2 (p21 (RAC1) activated kinase 2)
- PARP1 (poly(ADP-ribose) polymerase 1)
- PLD1 (phospholipase D1)
- PPARGC1A (PPARG coactivator 1 alpha)
- PPP1R12C (protein phosphatase 1 regulatory subunit 12C)
- TBC1D4 (TBC1 domain family member 4)
- TFAP2A (transcription factor AP-2 alpha)
- TP53 (tumor protein p53)
- VASP (vasodilator stimulated phosphoprotein)

Set: PRKAA2
protein kinase, AMP-activated, alpha 2 catalytic subunit. The protein encoded by this gene is a catalytic subunit of the AMP-activated protein kinase (AMPK). AMPK is a heterotrimer consisting of an alpha catalytic subunit, and non-catalytic beta and gamma subunits. AMPK is an important energy-sensing enzyme that monitors cellular energy status. In response to cellular metabolic stresses, AMPK is activated, and thus phosphorylates and inactivates acetyl-CoA carboxylase (ACC) and beta-hydroxy beta-methylglutaryl-CoA reductase (HMGCR), key enzymes involved in regulating de novo biosynthesis of fatty acid and cholesterol. Studies of the mouse counterpart suggest that this catalytic subunit may control whole-body insulin sensitivity and is necessary for maintaining myocardial energy homeostasis during ischemia. [provided by RefSeq, Jul 2008] (NCBI Entrez Gene Database, 5563)
Link: http://www.ncbi.nlm.nih.gov/gene/5563
